Organism: Homo sapiens
Source: GTRD 20.06
Method: at least one ChIP-seq meta-cluster of the factor in the promoter, -1000 to +100 bp from the transcription start site

Bound genes (2283):
AAMP, ABCA15P, ABCA5, ABCA7, ABCB1, ABCB6, ABCC11, ABCE1, ABHD6, ABRAXAS1, AC002094.4, AC003102.1, AC004492.1, AC005034.5, AC005277.1, AC005329.2, AC005344.1, AC005486.1, AC005537.1, AC005837.4, AC005954.1, AC006058.3, AC007292.2, AC007834.1, AC008115.1,
AC008429.3, AC008443.4, AC008543.3, AC008738.1, AC009137.2, AC009163.1, AC009716.1, AC009961.1, AC010175.1, AC010300.1, AC010654.1, AC010680.5, AC010761.2, AC011473.3, AC011939.2, AC012181.2, AC016700.3, AC016738.1, AC016831.1, AC016907.2, AC018362.1, AC018761.2, AC018832.1, AC018904.2, AC020611.2,
AC020765.2, AC021491.3, AC022098.4, AC022558.1, AC022973.4, AC025754.1, AC025946.1, AC026495.1, AC027373.1, AC048341.2, AC064836.2, AC064853.1, AC068385.1, AC068580.1, AC073263.2, AC078883.2, AC079305.1, AC079328.2, AC079340.1, AC079793.1, AC084035.1, AC087388.1, AC091271.1, AC091769.2, AC092138.1,
AC092574.2, AC092590.1, AC092807.2, AC092807.3, AC092810.3, AC092818.1, AC092944.1, AC092953.2, AC093152.1, AC093512.1, AC098868.1, AC099676.1, AC103702.1, AC104116.1, AC104662.2, AC108002.1, AC110011.1, AC110769.2, AC112242.1, AC112495.1, AC112907.3, AC113189.3, AC117383.1, AC119427.1, AC120042.1,
AC120042.3, AC120498.10, AC125611.3, AC126696.1, AC126768.1, AC126768.2, AC131159.1, AC134312.3, AC135050.4, AC137630.3, AC139149.1, AC142472.1, AC145207.2, AC243773.1, AC244034.2, AC244502.3, AC245140.2, AC254629.1, ACACA, ACAP3, ACAT2, ACOT7, ACOX2, ACOX3, ACSF2,
ACTA2, ACTB, ACTBP14, ACTC1, ACTG1, ACTL8, ACTR3, ACVRL1, ADAMTS1, ADAMTS7P4, ADAMTSL2, ADCY6-DT, ADD1, ADD3, ADD3-AS1, ADGRG1, ADIPOR1, ADORA1, AFAP1, AFG2A, AGAP1, AGBL5, AGBL5-AS1, AGKP2, AGPAT4,
AJUBA, AKAP19, AKT1, AL021707.8, AL031432.3, AL031687.1, AL109614.1, AL121652.1, AL121772.3, AL121992.3, AL133215.1, AL133245.1, AL133346.1, AL136360.2, AL136987.1, AL137798.1, AL139254.1, AL139288.1, AL157392.3, AL353740.1, AL356421.2, AL356481.3, AL359715.1, AL390961.2, AL392172.1,
AL442125.2, AL450263.1, AL591503.1, AL592166.1, AL627171.1, AL645941.1, AL731568.1, AL807761.3, AL929236.1, ALDH3B1, ALDOA, ALG13, ALOXE3, AMOTL2, AMPD3, ANAPC7, ANG, ANKRD10, ANKRD17, ANKRD17-DT, ANKRD19P, ANKRD28, ANKRD34C-AS1, ANKRD40, ANKRD52,
ANKRD53, ANKS3, ANLN, ANO3, ANTXR1, ANXA2, ANXA9, AP001180.4, AP001619.2, AP003068.1, AP003123.1, AP003419.2, AP003465.2, AP005136.3, AP005264.1, AP005329.3, AP006287.2, AP3B2, APBB3, APEH, APOL3, AQP4, ARFGAP2, ARFIP1, ARHGAP15,
ARHGAP21, ARHGAP23, ARHGAP5, ARHGEF28, ARHGEF9, ARID1A, ARIH2OS, ARMC9, ARPP19, ARPP21, ARRDC1, ASB8, ASGR1, ASIC1, ASXL1, ATF4, ATG16L1, ATG4D, ATG9B, ATM, ATN1, ATP10B, ATP11AUN, ATP2A1, ATP5F1A,
ATP5F1E, ATP5MC2, ATP5MGL, ATP6V0D2, ATP6V1G1P4, ATRX, ATXN2L, AURKAIP1, AUTS2, AVEN, AVIL, BATF2, BAZ1A-AS1, BBC3, BBIP1P1, BCL9L, BDH2, BEAN1, BEX4, BHMT, BICDL1, BIN1, BIVM, BIVM-ERCC5, BLCAP,
BMERB1, BMP6, BMP7, BNIP3, BNIP3P23, BNIPL, BOLA3, BOLA3-DT, BOP1, BORCS8, BPTF, BRD1, BRD2, BRD3, BRME1, BRSK1, BRWD1, BTG1, BTG2-DT, BUB1B, BX284668.6, BZW1, BZW1-AS1, C10orf55, C10orf95,
C10orf95-AS1, C11orf97, C11orf98P1, C12orf57, C15orf61, C19orf38, C1orf167, C1orf56, C1QBP, C1QTNF1, C1QTNF12, C2, C2CD2, C2CD2L, C2orf92, C4BPA, C9orf153, CAD, CAGE1, CALD1, CAMK2D, CAMSAP2, CAMTA1, CAP1, CAPN2,
CARD8, CARNMT1, CASD1, CASP8, CASQ1, CASQ2, CAV1, CBFA2T2, CBFB, CBLC, CBR3-AS1, CBX1, CC2D1A, CC2D2A, CCAR2, CCDC106, CCDC107, CCDC47, CCDC6, CCDC85B, CCDC88C, CCDC97, CCDC9B, CCL28, CCN1,
CCN6, CCND1, CCNI, CCNL1, CCNP, CCR5AS, CCRL2, CCT7, CD151, CD22, CD300LB, CD68, CD82, CDC25B, CDC37L1-DT, CDH1, CDH23, CDK13, CDK5RAP2, CDK9, CDKL5, CDKN2B, CEACAM16, CELA3A, CELF2,
CELF2-AS2, CELSR1, CEMP1, CENPU, CEP170, CEP170B, CEP250, CEP57L1, CEP95, CFAP141, CFAP418, CFB, CFLAR-AS1, CHD8, CHEK1, CHI3L2, CHMP2A, CHRNB1, CHST14, CHTOP, CIB2, CIBAR2, CIMIP6, CIRBP, CISH,
CIZ1, CLASP1, CLASP2, CLASRP, CLCN2, CLCN3P1, CLDN15, CLEC12A, CLGN, CLK1, CLP1, CLPTM1L, CLTC, CMTM5, CNBD2, CNGB1, CNGB3, CNKSR2, CNOT9, CNTN2, CNTNAP2, CNTROB, COG1, COG8, COL13A1,
COL16A1, COL1A1, COL1A2, COL6A3, COL8A1, COL9A2, COMMD3, COMMD3-BMI1, COMMD6, COQ10A, COQ3, CORO1C, CORT, CPEB2, CPEB4, CPSF3, CPVL-AS2, CRACR2B, CRAT, CREB3, CREB3L4, CREBBP, CRIP2, CRTC1, CRY1,
CRYAB, CRYBA4, CSDE1, CSNK1D, CSNK1G2, CT70, CTHRC1, CTNNA2, CTPS1, CTSD, CTTN, CTU2, CUTA, CUX1, CWC27, CX3CL1, CXCL8, CYGB, CYP1B1-AS1, CYP2W1, CYP3A7, CYP3A7-CYP3A51P, CYP4A27P, CYTH1, CYTH2,
DALRD3, DAPK1, DAPK2, DAPK3, DAZAP2, DBN1, DBP, DCAF6, DCAF7, DCBLD1, DCBLD2, DCLRE1C, DCTD, DCTN1, DCTN2, DDB2, DDX12B, DDX39A, DDX4, DDX42, DDX5, DDX56, DEFB135, DENND1B, DENND2B,
DENND4B, DEPDC4, DEPP1, DGAT1, DGKZ, DHPS, DHRS4-AS1, DHX30, DHX36, DIABLO, DIS3L2, DKK3, DLG2, DLGAP1, DLGAP2, DLGAP3, DLGAP5, DLX2, DMPK, DNAI2, DNAI7, DNAJB1, DNAJB14, DNAJB4, DNAJB5,
DNAJB6P8, DNAJB8-AS1, DNAJC16, DNHD1, DOCK1, DOK7, DOLPP1, DOP1A, DPEP1, DPF2, DPH5-DT, DPP3, DPP8, DPY19L4P1, DRD4, DSCR8, DST, DUS2, DUSP26, DUX4L18, DUX4L35, DYNC1I1, DYNC1LI1, DYSF, DZIP1,
E2F8, EBLN1, EDC4, EDIL3, EED, EEF1A1, EEF1A1P45, EEF1D, EEF2, EEIG2, EFEMP2, EFHC2, EFNA1, EGFL6, EGLN2, EHBP1, EHBP1-AS1, EHMT1, EHMT2, EIF1, EIF2AK3-DT, EIF4A1, EIF4A2, ELAC2, ELF1,
ELF2, ELOC, ELOCP31, ELP3, EMC1, EMC6, ENKUR, ENO3, ENOSF1, ENSG00000132204, ENSG00000141979, ENSG00000145391, ENSG00000159239, ENSG00000164053, ENSG00000176700, ENSG00000181222, ENSG00000182109, ENSG00000184220, ENSG00000186854, ENSG00000187172, ENSG00000188828, ENSG00000197099, ENSG00000197536, ENSG00000200084, ENSG00000203804,
ENSG00000204060, ENSG00000205464, ENSG00000206145, ENSG00000213888, ENSG00000214027, ENSG00000214199, ENSG00000214581, ENSG00000214796, ENSG00000215367, ENSG00000218483, ENSG00000218996, ENSG00000219992, ENSG00000223012, ENSG00000223470, ENSG00000223774, ENSG00000224078, ENSG00000224237, ENSG00000224463, ENSG00000224479, ENSG00000225155, ENSG00000225427, ENSG00000225558, ENSG00000225992, ENSG00000226366, ENSG00000226570,
ENSG00000226693, ENSG00000227054, ENSG00000227563, ENSG00000227864, ENSG00000228393, ENSG00000228426, ENSG00000228674, ENSG00000228928, ENSG00000229349, ENSG00000229815, ENSG00000229931, ENSG00000229947, ENSG00000230021, ENSG00000230630, ENSG00000230658, ENSG00000230695, ENSG00000230764, ENSG00000231188, ENSG00000231441, ENSG00000231467, ENSG00000231504, ENSG00000231793, ENSG00000232098, ENSG00000232114, ENSG00000233098,
ENSG00000233155, ENSG00000233255, ENSG00000233528, ENSG00000233547, ENSG00000233581, ENSG00000233683, ENSG00000233716, ENSG00000233818, ENSG00000233966, ENSG00000233974, ENSG00000234338, ENSG00000234932, ENSG00000234961, ENSG00000235010, ENSG00000235857, ENSG00000236005, ENSG00000236141, ENSG00000236354, ENSG00000236375, ENSG00000236894, ENSG00000237170, ENSG00000237298, ENSG00000237945, ENSG00000238045, ENSG00000238279,
ENSG00000238290, ENSG00000239559, ENSG00000239792, ENSG00000240006, ENSG00000240875, ENSG00000240934, ENSG00000241810, ENSG00000242675, ENSG00000242736, ENSG00000243256, ENSG00000243423, ENSG00000243696, ENSG00000244062, ENSG00000244300, ENSG00000244879, ENSG00000245694, ENSG00000245904, ENSG00000246115, ENSG00000246250, ENSG00000247049, ENSG00000248184, ENSG00000248861, ENSG00000249572, ENSG00000249740, ENSG00000250409,
ENSG00000250519, ENSG00000250600, ENSG00000250645, ENSG00000250658, ENSG00000250770, ENSG00000250790, ENSG00000250900, ENSG00000251015, ENSG00000251433, ENSG00000252690, ENSG00000253385, ENSG00000253889, ENSG00000254286, ENSG00000254363, ENSG00000254670, ENSG00000255073, ENSG00000255286, ENSG00000255296, ENSG00000255471, ENSG00000255489, ENSG00000255517, ENSG00000256073, ENSG00000256083, ENSG00000256128, ENSG00000256155,
ENSG00000256844, ENSG00000256966, ENSG00000257252, ENSG00000257582, ENSG00000257839, ENSG00000258017, ENSG00000258082, ENSG00000258101, ENSG00000258311, ENSG00000258581, ENSG00000258655, ENSG00000258924, ENSG00000259020, ENSG00000259171, ENSG00000259279, ENSG00000259280, ENSG00000259450, ENSG00000259545, ENSG00000259650, ENSG00000259677, ENSG00000259687, ENSG00000259717, ENSG00000259720, ENSG00000259826, ENSG00000260018,
ENSG00000260269, ENSG00000260742, ENSG00000260806, ENSG00000261220, ENSG00000261326, ENSG00000261759, ENSG00000261884, ENSG00000263096, ENSG00000263585, ENSG00000263873, ENSG00000263958, ENSG00000264589, ENSG00000264655, ENSG00000264801, ENSG00000266013, ENSG00000266079, ENSG00000266270, ENSG00000266718, ENSG00000266844, ENSG00000267135, ENSG00000267280, ENSG00000267395, ENSG00000267598, ENSG00000267620, ENSG00000267905,
ENSG00000267980, ENSG00000268790, ENSG00000269095, ENSG00000269968, ENSG00000270069, ENSG00000270084, ENSG00000270890, ENSG00000271414, ENSG00000271428, ENSG00000271779, ENSG00000271853, ENSG00000271857, ENSG00000272273, ENSG00000272410, ENSG00000274878, ENSG00000275038, ENSG00000275387, ENSG00000275503, ENSG00000275693, ENSG00000275948, ENSG00000276302, ENSG00000276627, ENSG00000277705, ENSG00000277766, ENSG00000277986,
ENSG00000278013, ENSG00000278050, ENSG00000278144, ENSG00000278217, ENSG00000278678, ENSG00000278778, ENSG00000278822, ENSG00000278922, ENSG00000278952, ENSG00000279022, ENSG00000279045, ENSG00000279152, ENSG00000279198, ENSG00000279339, ENSG00000279373, ENSG00000279650, ENSG00000279717, ENSG00000279821, ENSG00000279834, ENSG00000279957, ENSG00000280047, ENSG00000280054, ENSG00000280160, ENSG00000280194, ENSG00000280537,
ENSG00000281010, ENSG00000281126, ENSG00000281311, ENSG00000281501, ENSG00000281808, ENSG00000282827, ENSG00000283186, ENSG00000283376, ENSG00000283411, EOLA2-DT, EP400, EPB41L1, EPB41L2, EPB41L4A, EPN1, EPN2, EPS8, EPS8L1, ERAP1, ERAP2, ERCC5, ERLIN2, ERP44, ESCO2, ESR1,
ESRRB, ESYT3, ETS1, ETV5, EVI2A, EVI5L, EVPLL, EWSR1, EXOC3, EXOC5, EXOSC3, EXOSC7, EXTL1, EZH1, F13A1, FAABTP, FAAP20, FABP3, FADS1, FADS2, FADS3, FAM107B, FAM135B, FAM13C, FAM151A,
FAM167B, FAM174B, FAM184A, FAM193B, FAM216A, FAM234A, FAM25EP, FASN, FASTK, FASTKD5, FBN1, FBXL2, FBXO2, FBXO44, FBXO7, FBXW4, FCAR, FDPS, FDXACB1, FGD4, FGF12-AS1, FGF13, FGF5, FGFR1, FGFR1OP2,
FGGY, FH, FIBP, FIG4, FLCN, FLNA, FLOT1, FMNL1, FN1, FNDC9, FOXD1, FOXK2, FOXN1, FOXN3, FOXO3, FREY1, FRG2C, FRMD4A, FRMD4B, FRMD6, FRY, FRYL, FSHR, FSIP2, FTL,
FTSJ1, FTSJ3, FYN, G2E3-AS1, G3BP1, GAB2, GABPB1, GADD45A, GALK1, GALNS, GALNT14, GAPDH, GARNL3, GAS5, GAS6, GATA2, GCN1, GDI2, GET4, GFM2, GIPC2, GIPR, GLG1, GLI2, GLIS1,
GLP2R, GLRX2, GLT8D2, GLYR1, GMNN, GNAI1, GNAI2, GNL1, GOLIM4, GPAA1, GPBP1L1, GPC1, GPC1-AS1, GPN2, GPN3, GPR17, GPRIN2, GPT, GPT2, GPX2, GREM1-AS1, GRIA2, GRIK5, GRK5, GRN,
GSK3B, GSK3B-DT, GSTA4, GSTT4, GTF2F2, GTF2F2P2, GTF3C1, GTF3C3, GTPBP2, GTPBP6, H1-9P, H2AC10P, H2AC12, H2AC20, H2AC6, H2BC17, H2BC3, H2BC5, H3-3B, H3C11, H4C1, HACL2, HAS3, HAT1, HBP1,
HCFC1R1, HCFC2, HDAC9, HDGF, HDHD3, HDLBP, HDX, HEG1, HELZ2, HENMT1, HERC1, HERC3, HERPUD1, HES4, HGFAC, HGS, HINFP, HINT3, HIRA, HIST1H3C, HK1, HLA-DMA, HMCN2, HMGA2, HMGN1P12,
HNRNPA0, HNRNPA1, HNRNPA1P64, HNRNPDL, HNRNPUL1, HOMEZ, HOOK2, HOXB6, HOXD11, HR, HSF1, HSP90AA1, HSPA1A, HSPA1L, HSPA8, HSPB1, HSPB2, HSPB2-C11orf52, HSPB6, HTATSF1, ICAM1, IDI1, IDS, IER3, IFFO1,
IFI16, IFI35, IFT38, IGDCC3, IGFL2-AS1, IGHV5-51, IGLV3-21, IGLVI-68, IL11, IL12A, IL1RAPL1, IL36A, ILF3, IMPDH2, INF2, ING3, INHBE, INKA1, INKA2, INPP4A, INPPL1, INTS10, INTS13, INTS6, INTS6-AS1,
INVS, IP6K2, IPO5, IQCH-AS1, IQGAP1, IRF2BP1, IRX5, ISCU, ISG15, ISG20L2, ITGA3, ITGA7, ITGB1BP1, ITGB2, ITGB4, ITGB5, ITIH4, ITPR1, ITPRID2, JKAMP, JMJD8, JOSD1, JPT1, JRK, JUNB,
JUND, KAT14, KBTBD2, KBTBD4, KCNAB2, KCNB1, KCNC1, KCNG2, KCNJ16, KCNJ2, KCNK6, KCNQ4, KCTD11, KCTD13, KCTD20, KDM2B, KDM3A, KEAP1, KIAA1755, KIDINS220, KIF1A, KIF9, KLF4, KLF6, KLF7,
KLF9, KLHDC2, KLHL18, KLHL31, KLHL7, KMT2E, KNTC1, KPNA2, KPNA4, KREMEN2, KRT18P54, KRT78, KRTAP13-3, KRTAP2-4, KTN1, L3HYPDH, LACTB2-AS1, LAD1, LAMB2, LAMC1, LAMP1, LAMTOR4, LAT, LCE3A, LCORL,
LDLRAP1, LEF1, LEF1-AS1, LEMD2, LENG8, LGALS1, LGALS8, LGALS8-AS1, LHFPL1, LHFPL2, LIAS, LIF-AS2, LIMS1-AS1, LINC-PINT, LINC00334, LINC00472, LINC00513, LINC00523, LINC00607, LINC00837, LINC00968, LINC01256, LINC01465, LINC01501, LINC01584,
LINC01730, LINC01774, LINC01920, LINC01929, LINC02056, LINC02112, LINC02205, LINC02210, LINC02264, LINC02352, LINC02355, LINC02432, LINC02434, LINC02550, LINC02577, LINC02709, LINC02739, LINC02790, LINC03016, LIPT2, LMAN2L, LMNA, LMO3, LNCOC1, LOC100133102,
LOC100287148, LOC100420019, LOC100420966, LOC101927020, LOC101927687, LOC101928796, LOC101928797, LOC101929270, LOC101929657, LOC101930041, LOC102723305, LOC102723566, LOC105370792, LOC105372165, LOC105372266, LOC105372430, LOC105372524, LOC105374971, LOC105375448, LOC105376292, LOC105377155, LOC105378209, LOC105378464, LOC105379350, LOC107985101,
LOC107985659, LOC117779438, LOC124900275, LOC124900306, LOC124900411, LOC124900498, LOC124902078, LOC124904582, LOC124904917, LOC124904972, LOC124906892, LOC124908058, LOC93429, LOXL2, LPCAT4, LRIG3, LRIG3-DT, LRP1, LRP3, LRP5, LRRC32, LRRC37A11P, LRRC37A5P, LRRC74B, LRSAM1,
LSAMP, LTO1, LVRN, LYZL6, LZTR1, MAB21L4, MAD2L1BP, MAF, MAF1, MAGED1, MAGI1, MAGI2, MAGI2-AS3, MALAT1, MAMDC4, MAP1LC3A, MAP2K7, MAP3K1, MAP3K10, MAP3K15, MAP4K1, MAP4K3, MAPK8IP3, MAPKAPK3, MAPRE3,
MAPRE3-AS1, MAPT-IT1, MARCHF4, MARCHF6, MARK3, MARS1, MARVELD1, MAT2B, MATN1-AS1, MAU2, MAZ, MB, MBD6, MBOAT7, MBTPS1, MCAT, MCF2, MCM3AP, MDC1, MDP1, MDS2, ME3, MECOM, MED15, MED22,
MED26, MED28, MED28-DT, MEF2C, Metazoa_SRP, METTL22, METTL25B, MID1, MINK1, MIR100HG, MIR1226, MIR1238, MIR1252, MIR125B1, MIR1273H, MIR130AHG, MIR133A1HG, MIR137HG, MIR141, MIR151A, MIR196A2, MIR210, MIR210HG, MIR221, MIR222,
MIR22HG, MIR25, MIR3120, MIR3130-1, MIR3130-2, MIR3188, MIR34AHG, MIR3619, MIR3692, MIR3973, MIR4270, MIR4434, MIR4470, MIR4669, MIR4748, MIR4794, MIR5188, MIR558, MIR579, MIR604, MIR6090, MIR6131, MIR623, MIR6807, MIR6832,
MIR6853, MIR6892, MIR7111, MIR762HG, MIR7845, MIR8063, MIR9-1HG, MIR93, MIRLET7I, MIXL1, MKLN1, MKNK1, MKRN4P, MLLT6, MMADHC, MMP10, MMP17, MMP25, MMS22L, MN1, MND1, MOCS2, MORC2, MPC2, MPDU1-AS1,
MPP2, MPPED2, MPV17, MRC2, MROH6, MRPL3, MRPL40, MRPS22, MSH4, MSI2, MSTN, MT-RNR1, MT-TF, MT-TP, MT1P3, MT2A, MTA1, MTATP6P15, MTCO1P31, MTCO1P44, MTCO2P15, MTCO2P32, MTCO3P12, MTF1, MTFR1L,
MTIF3, MTMR12, MTND1P15, MTNR1B, MTR, MTSS1, MUC12, MUSTN1, MVK, MXI1, MXRA7, MXRA8, MYCNOS, MYH13, MYH9, MYL11, MYL12A, MYL4, MYL6, MYL6B-AS1, MYLK, MYO10, MYO19, MYO1D, MYO1F,
MYO3A, MYO5C, MYOM3, MZB1, N4BP2L1, NAB2, NABP2, NACAD, NACAP10, NAGK, NALCN, NALF2, NAMPT, NAMPT-AS1, NANOS1, NAT1, NAT10, NBR1, NCK2, NCKAP1, NCOR2, NDST1, NDUFB11, NDUFB2, NDUFB9,
NDUFS3, NDUFS7, NEAT1, NECTIN3, NEDD4L, NEK10, NEK2, NEK2-DT, NEMP1, NETO1, NEXMIF, NFATC3, NFE2L1, NFE2L1-DT, NFE2L2, NFIC, NFKBIB, NFYA, NHEJ1, NID2, NINJ1, NKX2-1, NME2, NME9, NMT2,
NNMT, NOL3, NOL6, NOP16, NOXO1, NPNT, NR2F6, NR3C2, NR4A2, NRDC, NRIP3, NRN1, NRP1, NRXN1, NRXN2-AS1, NT5E, NTHL1, NTM, NTRK3, NUBPL, NUDT4, NUDT6, NUMBL, NXF5, OARD1,
OAZ2, OBSL1, OGFOD1, OGG1, OGT, OOSP1P1, OPA1, OR10T1P, OR51T1, OR5P3, OR6V1, ORC4, OSBP, OSBP2, OSBPL11, OSCP1, OVCH2, P3H3, P4HA2, PAAF1, PABPC4, PACRG-AS3, PACS1, PACS2, PAF1,
PAICSP7, PAIP2, PAK4, PALMD, PALS2, PAM, PANK2, PANK4, PAPOLA, PARL, PARP1, PATZ1, PAWRP1, PAXBP1, PBXIP1, PCBP1-AS1, PCBP3, PCBP4, PCIF1, PCLO, PCNX1, PCSK7, PCSK9, PDAP1, PDCD4,
PDCD6, PDCL2P1, PDE1B, PDE3A, PDE4A, PDE5A, PDGFC, PDGFRA, PDK4, PDLIM7, PDPR, PDXP, PENK, PENK-AS1, PER1, PEX5, PFDN2, PGAM2, PGGT1B, PGM5, PGRMC2, PHB1, PHC2, PHC3, PHF12,
PHF23, PHKG2, PHLDA1, PHLDB1, PHYKPL, PIANP, PIGH, PIGP, PIK3R2, PIK3R4, PIN1-DT, PIPOX, PITPNM1, PKP3, PLA2G4C, PLA2G6, PLAT, PLAU, PLCG1-AS1, PLEC, PLEKHG1, PLEKHG5, PLG, PLIN3, PLOD2,
PLP2, PLPP5, PLSCR3, PLXNA4, PMCH, PNKD, PNLIPRP1, PNP, PNPLA3, POLD2, POLD4, POLDIP3, POLR2C, POLR2F, POLR2G, POLR3G, POLRMTP2, POT1, POU2AF3, PPFIA2, PPFIBP2, PPIAP32, PPIAP39, PPIAP41, PPIEL,
PPIG, PPM1N, PPME1, PPP1R1AP1, PPP1R3E, PPP2R2D, PPP2R3B, PPP2R3C, PPP4R1, PPP6R2, PPT1, PPT2, PPT2-EGFL8, PQBP1, PRAM1, PRELID1, PRELID3A, PRELID3BP8, PREPL, PRICKLE1, PRICKLE2-DT, PRKAB1, PRKAR1A, PRKCH, PRMT1,
PROSER3, PRPF40A, PRR3, PRRC2A, PRRT3-AS1, PRSS2, PRSS53, PRTN3, PRXL2B, PSD3-AS1, PSKH2, PSMA7, PSMB1, PSMC6, PSMD11, PSMD2, PSMD6-AS2, PSME3, PSRC1, PTMA, PTOV1, PTPA, PTPN23, PTPN23-DT, PTPN3,
PTPN4, PTPRJ, PTPRK, PTPRM, PUM1, PWWP3A, PXDC1, PYCR1, R3HCC1, RAB11A, RAB11B-AS1, RAB18, RAB24, RAB26, RAB33B-AS1, RABGGTA, RACK1, RAD23B, RAPGEF3, RAPGEFL1, RARB, RARG, RASGRP3, RASSF10, RASSF4,
RASSF8-AS1, RBBP5, RBM10, RBM14, RBM20, RBM22, RBM24, RBM39, RBM39P1, RBM45, RBM4B, RBM5, RCC1, RCC2P8, RDH10-AS1, RDH5, REG1B, RELT, REN, RERE, RFTN1, RFX6, RGL2, RGMB, RGS10,
RGS14, RGS17, RGS3, RHBDD3, RHOA, RHOBTB2-AS1, RHOC, RIC8A, RIN1, RIPOR1, RIPOR3, RMC1, RMDN1, RN7SKP116, RN7SKP4, RN7SKP52, RN7SKP64, RN7SL101P, RN7SL148P, RN7SL322P, RN7SL45P, RN7SL520P, RN7SL525P, RN7SL820P, RN7SL862P,
RNA5SP170, RNA5SP258, RNA5SP279, RNA5SP326, RNA5SP38, RNA5SP392, RNA5SP425, RNA5SP531, RNASE4, RND3, RNF103, RNF123, RNF13, RNF150, RNF167, RNF213, RNFT1, RNU2-3P, RNU2-43P, RNU4-18P, RNU4-2, RNU4-73P, RNU5A-6P, RNU6-1072P, RNU6-1231P,
RNU6-1258P, RNU6-221P, RNU6-239P, RNU6-26P, RNU6-301P, RNU6-341P, RNU6-495P, RNU6-658P, RNU6-65P, RNU6-89P, RNU6-948P, RNU7-140P, RNY4P6, ROPN1L, RP9, RPL10, RPL12P7, RPL13, RPL13A, RPL17, RPL17-C18orf32, RPL17P11, RPL18, RPL21, RPL21P126,
RPL22P19, RPL24, RPL26L1, RPL26L1-AS1, RPL27A, RPL29P1, RPL31, RPL32P22, RPL36, RPL6, RPL7A, RPL7P20, RPL8, RPL9, RPS15A, RPS17, RPS20P28, RPS21P7, RPS23, RPS6KA2, RPS8, RPSAP31, RRAGB, RRAS, RRAS2,
RRP36, RSRC2, RSRP1, RTN2, RTN4, RUNX2, RUNX3, RXRB, S100A16, SACK1E, SAE1, SALL4P5, SASH1, SCAPER, SCD, SCN4A, SCX, SCYL2, SDC4, SELENOW, SEMA4A, SEMA4G, SEMA6A, SEPTIN11, SEPTIN2,
SEPTIN9, SERHL2, SERPINH1, SERTAD3, SESN2, SET, SETD5, SETDB1, SF3B2, SFTA2, SGK1, SGK3, SGSM3, SHARPIN, SHD, SHF, SIAH1, SIK3, SIM2, SINHCAF, SIPA1L3, SIRT2, SIVA1, SIX5, SKIL,
SLAMF8, SLC12A4, SLC16A6, SLC20A2, SLC22A31, SLC23A3, SLC25A13, SLC35E4, SLC35F5, SLC35G1, SLC35H1, SLC38A2, SLC3A2, SLC47A2, SLC5A9, SLC9A1, SLCO4A1, SLFN13, SMAD3, SMAP2, SMARCD3, SMC3, SMG6, SMIM19, SMIM7,
SMOX, SMURF2, SNAI2, SNAI3-AS1, SNF8, SNHG1, SNHG10, SNHG5, SNHG7, SNHG8, SNN, SNORA10, SNORA17A, SNORA17B, SNORA24, SNORA27, SNORA33, SNORA47, SNORA50C, SNORA63, SNORA63B, SNORA70, SNORA73A, SNORA73B, SNORA80E,
SNORA81, SNORD100, SNORD102, SNORD116-10, SNORD116-15, SNORD14E, SNORD19B, SNORD2, SNORD24, SNORD25, SNORD26, SNORD27, SNORD28, SNORD32A, SNORD33, SNORD34, SNORD35A, SNORD36B, SNORD46, SNORD49A, SNORD50B, SNORD58A, SNORD58B, SNORD60, SNORD65,
SNORD95, SNRNP40, SNX16, SNX18, SOD2, SOD3, SORL1, SP3, SPACA5, SPACA6, SPAG17, SPAG9, SPARC, SPATA31G1, SPEF2, SPINK7, SPMIP3, SPNS2, SPNS3, SPOUT1, SPRED3, SPRY1, SPTAN1, SPTBN5, SRD5A3-AS1,
SRP68, SRPK1, SRRM2-AS1, SRRT, SRSF10, SS18, SSBP4, SSC5D, SSH3, SSR1, SSR3, ST20, ST20-MTHFS, ST3GAL1, ST7L, STAM, STAM-DT, STARD9, STAT3, STAT6, STC2, STIM1, STK10, STK17B, STN1,
STRADA, STRIP1, STRN4, STX18, STXBP4, SUCLA2, SUCLG2, SUCLG2-DT, SUGCT, SUN2, SUPT5H, SWSAP1, SWT1, SYBU, SYNE2, TAF10, TAGLN, TAMALIN, TAS2R1, TATDN1, TBC1D1, TBC1D14, TBC1D3P6, TBCD, TBP,
TCEA2, TCF4-AS1, TCF7L2, TCP11L1, TCTA, TEAD3, TECR, TECRL, TESK2, TESPA1, TGFBI, TGIF1, THBS1, THBS2, THEM6, THNSL1, THOC5, THOC6, THOP1, THRA, THUMPD3-AS1, TIMM17B, TINAGL1, TJAP1, TLCD2,
TLCD3B, TLE4, TLL2, TLN1, TLX3, TM2D3, TM7SF2, TM9SF1, TMBIM6, TMC2, TMCO1, TMED1, TMEM106A, TMEM106B, TMEM108, TMEM120B, TMEM123, TMEM132A, TMEM132E, TMEM132E-DT, TMEM221, TMEM253, TMEM259, TMEM38A, TMEM40,
TMEM50B, TMEM69, TMEM70, TMEM86A, TMEM9, TMEM91, TMSB4X, TNFAIP2, TNNI1, TNNT1, TNNT2, TNS1, TNS2, TNS2-AS1, TOM1L2, TOMM20, TOMM5, TOR2A, TP53, TPI1, TPM1, TPM2, TPM3, TRADD, TRAF3IP3,
TRAF4, TRAF7, TRAPPC1, TRAPPC12, TRAPPC2L, TRBV25OR9-2, TRCG1P, TRIM11, TRIM28, TRIM4, TRIM41, TRIM59, TRIM67, TRIO, TRIP12, TRMU, TRPC4, TRPM7, TRPS1-AS1, TSEN34, TSKU, TSTD2, TSTD3, TTC21A, TTC28,
TTC7B, TUBB, TUBB2B, TUBB4B, TUFT1, TUSC2, TWNK, TXNDC8, TYSND1, TYW3, U47924.1, UACA, UBA1, UBA5, UBAP2L, UBC, UBE2D3, UBE2I, UBE2L3, UBE2M, UBE2Q1, UBE2Q2, UBE2V1P5, UBE3B, UBN1,
UBOX5, UBP1, UBTF, UBXN6, UGCG, UGDH, UGDH-AS1, UGP2, UMOD, UNKL, UPK1A, UQCC1, UQCC6, URB1, USO1, USP11, USP3, USP36, USP37, USP40, USP45, USP9X, UTP18, UVRAG, VASP,
VAT1, VCAN-AS1, VEZF1, VGLL4, VMA12, VMP1, VN1R46P, VOPP1, VPS13A-AS1, VPS26C, VPS28, VPS37B, VSIG10L, VTI1B, VTN, VWCE, WBP2NL, WDR27, WDR37, WDR54, WDR74, WDR82, WEE2-AS1, WNT1, WNT7B,
WRAP53, WRNIP1, WSB2, WSCD1, WT1-AS, WWC2, XPNPEP2, XPO1, XYLT1, YAE1, YBEY, YLPM1, YPEL4, Y_RNA, ZBTB37, ZBTB4, ZBTB43, ZC3H6, ZC3H7A, ZC3H8, ZCCHC13, ZCCHC17, ZDHHC12, ZDHHC15, ZDHHC8,
ZEB1, ZEB1-AS1, ZEB2, ZEB2-AS1, ZFAS1, ZFAT, ZFP90, ZFYVE16, ZIC1, ZIC4, ZKSCAN7, ZNF146, ZNF148, ZNF169, ZNF207, ZNF219, ZNF22-AS1, ZNF226, ZNF236, ZNF24, ZNF329, ZNF337-AS1, ZNF358, ZNF362, ZNF384,
ZNF385B, ZNF391, ZNF407, ZNF408, ZNF444, ZNF446, ZNF500, ZNF516, ZNF516-AS1, ZNF529, ZNF563, ZNF566, ZNF571-AS1, ZNF577, ZNF580, ZNF581, ZNF582, ZNF582-DT, ZNF584, ZNF603P, ZNF638, ZNF649, ZNF649-AS1, ZNF653, ZNF668,
ZNF768, ZNF879, ZNHIT2, ZSCAN16-AS1, ZSCAN26, ZSCAN30, ZYX, ZZZ3

Factor: SUPT16H (SPT16 homolog, facilitates chromatin remodeling subunit)
